# Autoimmune peripheral neuropathy

Organism: Homo sapiens
Source: Enrichr library Rare Diseases GeneRIF Gene Lists
Set type: genes associated with a disease
Resource: https://www.ncbi.nlm.nih.gov/gene/about-generif

Genes (97):
- ADAR (adenosine deaminase RNA specific)
- ADRB2 (adrenoceptor beta 2)
- AGT (angiotensinogen)
- AIRE (autoimmune regulator)
- ALMS1 (ALMS1 centrosome and basal body associated protein)
- APCS (amyloid P component, serum)
- APOE (apolipoprotein E)
- AQP4 (aquaporin 4)
- BANK1 (B cell scaffold protein with ankyrin repeats 1)
- BDNF (brain derived neurotrophic factor)
- BLK (BLK proto-oncogene, Src family tyrosine kinase)
- CACNA1A (calcium voltage-gated channel subunit alpha1 A)
- CCL21 (C-C motif chemokine ligand 21)
- CD1A (CD1a molecule)
- CD1D (CD1d molecule)
- CD1E (CD1e molecule)
- CHRM2 (cholinergic receptor muscarinic 2)
- CHRM3 (cholinergic receptor muscarinic 3)
- CNR2 (cannabinoid receptor 2)
- CNTN2 (contactin 2)
- CNTNAP2 (contactin associated protein 2)
- CRYAB (crystallin alpha B)
- CTLA4 (cytotoxic T-lymphocyte associated protein 4)
- CXCL10 (C-X-C motif chemokine ligand 10)
- CXCR3 (C-X-C motif chemokine receptor 3)
- CYBB (cytochrome b-245 beta chain)
- CYP7B1 (cytochrome P450 family 7 subfamily B member 1)
- EEA1 (early endosome antigen 1)
- EXO1 (exonuclease 1)
- FAS (Fas cell surface death receptor)
- FCGR2A (Fc gamma receptor IIa)
- FCGR2B (Fc gamma receptor IIb)
- FCGR3A (Fc gamma receptor IIIa)
- FCGR3B (Fc gamma receptor IIIb)
- FCRL3 (Fc receptor like 3)
- GAD2 (glutamate decarboxylase 2)
- GATA2 (GATA binding protein 2)
- GRIA3 (glutamate ionotropic receptor AMPA type subunit 3)
- HLA-DQA1 (major histocompatibility complex, class II, DQ alpha 1)
- HLA-DQB1 (major histocompatibility complex, class II, DQ beta 1)
- HLA-DRB1 (major histocompatibility complex, class II, DR beta 1)
- HP (haptoglobin)
- HRH1 (histamine receptor H1)
- HRH4 (histamine receptor H4)
- HSPD1 (heat shock protein family D (Hsp60) member 1)
- ICAM1 (intercellular adhesion molecule 1)
- IFNA2 (interferon alpha 2)
- IFNG (interferon gamma)
- IL10 (interleukin 10)
- IL17A (interleukin 17A)
- IL22 (interleukin 22)
- IL2RA (interleukin 2 receptor subunit alpha)
- IL4 (interleukin 4)
- IL7 (interleukin 7)
- IRF1 (interferon regulatory factor 1)
- ITGAM (integrin subunit alpha M)
- KCNA1 (potassium voltage-gated channel subfamily A member 1)
- KCNA2 (potassium voltage-gated channel subfamily A member 2)
- KCNA6 (potassium voltage-gated channel subfamily A member 6)
- KIR2DL1 (killer cell immunoglobulin like receptor, two Ig domains and long cytoplasmic tail 1)
- KIR2DL4 (killer cell immunoglobulin like receptor, two Ig domains and long cytoplasmic tail 4)
- KIR3DL3 (killer cell immunoglobulin like receptor, three Ig domains and long cytoplasmic tail 3)
- KIR3DP1 (killer cell immunoglobulin like receptor, three Ig domains pseudogene 1)
- LGI1 (leucine rich glioma inactivated 1)
- MBL2 (mannose binding lectin 2)
- MICB (MHC class I polypeptide-related sequence B)
- MIR125A (microRNA 125a)
- MIR214 (microRNA 214)
- MIR27A (microRNA 27a)
- MIR4717 (microRNA 4717)
- MIR642B (microRNA 642b)
- MPZ (myelin protein zero)
- NCOA3 (nuclear receptor coactivator 3)
- NCR1 (natural cytotoxicity triggering receptor 1)
- NFASC (neurofascin)
- NGF (nerve growth factor)
- NOD1 (nucleotide binding oligomerization domain containing 1)
- NOD2 (nucleotide binding oligomerization domain containing 2)
- NPBWR1 (neuropeptides B and W receptor 1)
- PCLO (piccolo presynaptic cytomatrix protein)
- PGM3 (phosphoglucomutase 3)
- PRF1 (perforin 1)
- PTPN22 (protein tyrosine phosphatase non-receptor type 22)
- RBP4 (retinol binding protein 4)
- RNASEH2B (ribonuclease H2 subunit B)
- SAMHD1 (SAM and HD domain containing deoxynucleoside triphosphate triphosphohydrolase 1)
- SH2D2A (SH2 domain containing 2A)
- SLC7A11 (solute carrier family 7 member 11)
- SMAD3 (SMAD family member 3)
- SPP1 (secreted phosphoprotein 1)
- TLR2 (toll like receptor 2)
- TLR4 (toll like receptor 4)
- TNC (tenascin C)
- TNF (tumor necrosis factor)
- TNR (tenascin R)
- TNRC6A (trinucleotide repeat containing adaptor 6A)
- TTR (transthyretin)
